GO Molecular Function Annotations 2015
Organism: Homo sapiens
Source: Harmonizome

## alpha2-adrenergic receptor activity
Combining with epinephrine or norepinephrine to initiate a change in cell activity via activation of a G protein, with pharmacological characteristics of alpha2-adrenergic receptors; the activity involves transmitting the signal to the Gi alpha subunit of a heterotrimeric G protein. (Gene Ontology, GO_0004938)
Genes: ADRA2A, ADRA2B, ADRA2C

## gdp-l-fucose synthase activity
Catalysis of the reaction: GDP-L-fucose + NAD+ = GDP-4-dehydro-6-deoxy-D-mannose + NADH + H+. (Gene Ontology, GO_0050577)
Genes: GFUS

## methylmalonyl-coa epimerase activity
Catalysis of the reaction: (R)-methylmalonyl-CoA = (S)-methylmalonyl-CoA. (Gene Ontology, GO_0004493)
Genes: MCEE

## phosphoribosylaminoimidazolesuccinocarboxamide synthase activity
Catalysis of the reaction: 5-amino-1-(5-phospho-D-ribosyl)imidazole-4-carboxylate + L-aspartate + ATP = (2S)-2-[5-amino-1-(5-phospho-beta-D-ribosyl)imidazole-4-carboxamido]succinate + ADP + 2 H(+) + phosphate. (Gene Ontology, GO_0004639)
Genes: PAICS

## nicotinamide n-methyltransferase activity
Catalysis of the reaction: S-adenosyl-L-methionine(1+) + nicotinamide = 1-methylnicotinamide + S-adenosyl-L-homocysteine. (Gene Ontology, GO_0008112)
Genes: NNMT

## alpha-1,3-mannosylglycoprotein 2-beta-n-acetylglucosaminyltransferase activity
Catalysis of the reaction: 3-(alpha-D-mannosyl)-beta-D-mannosyl-R + UDP-N-acetyl-alpha-D-glucosamine = 3-(2-[N-acetyl-beta-D-glucosaminyl]-alpha-D-mannosyl)-beta-D-mannosyl-R + H(+) + UDP. (Gene Ontology, GO_0003827)
Genes: MGAT1

## nad(p)+-protein-arginine adp-ribosyltransferase activity
Catalysis of the reaction: NAD(P)+ + L-arginine = nicotinamide + N2-(ADP-D-ribosyl)-L-arginine. (Gene Ontology, GO_0003956)
Genes: ART1, ART3, ART4, ART5, SIRT6

## udp-n-acetylglucosamine-dolichyl-phosphate n-acetylglucosaminephosphotransferase activity
Catalysis of the reaction: UDP-N-acetyl-D-glucosamine + dolichyl phosphate = UMP + N-acetyl-D-glucosaminyl-diphosphodolichol. (Gene Ontology, GO_0003975)
Genes: DPAGT1

## acetyl-coa c-acetyltransferase activity
Catalysis of the reaction: 2 acetyl-CoA = CoA + acetoacetyl-CoA. (Gene Ontology, GO_0003985)
Genes: ACAT1, ACAT2, HADHA

## pheromone receptor activity
Combining with a pheromone to initiate a change in cell activity. A pheromone is a substance used in olfactory communication between organisms of the same species eliciting a change in sexual or social behavior. (Gene Ontology, GO_0016503)
Genes: VN1R1, VN1R2, VN1R4, VN1R5

## imp cyclohydrolase activity
Catalysis of the reaction: IMP + H2O = 5-formamido-1-(5-phosphoribosyl)imidazole-4-carboxamide. (Gene Ontology, GO_0003937)
Genes: ATIC

## sphingosine-1-phosphate receptor activity
Combining with the sphingolipid sphingosine-1-phosphate (S1P), and transmitting the signal across the membrane by activating an associated G-protein. (Gene Ontology, GO_0038036)
Genes: GPR6, S1PR1, S1PR2, S1PR3, S1PR4, S1PR5

## ras palmitoyltransferase activity
Catalysis of the reaction: palmitoyl-CoA + protein-cysteine = S-palmitoyl protein + CoA, specific for Ras proteins. (Gene Ontology, GO_0043849)
Genes: ZDHHC9

## immunoglobulin receptor binding
Interacting selectively and non-covalently with one or more specific sites on an immunoglobulin receptor molecule. (Gene Ontology, GO_0034987)
Genes: FES, FGR, FLNA, JCHAIN

## gtp diphosphatase activity
Catalysis of the reaction: GTP + H2O = GMP + diphosphate. (Gene Ontology, GO_0036219)
Genes: NUDT1

## n-terminal protein n-methyltransferase activity
Catalysis of the transfer of a methyl group from S-adenosyl-L-methionine (AdoMet) to the alpha-amino group of the N-terminal amino or imino acid residue of a protein substrate. For example, yeast Tae1p and mammalian family member METTL11A preferentially modify the N-terminal residue of substrates with the N-terminal sequence X-Pro-Lys, where X can be Pro, Ala, or Ser. (Gene Ontology, GO_0071885)
Genes: NTMT2, NTMT1

## 5-aminolevulinate synthase activity
Catalysis of the reaction: glycine + H(+) + succinyl-CoA = 5-aminolevulinate + CO(2) + CoA. (Gene Ontology, GO_0003870)
Genes: ALAS1, ALAS2

## sterol desaturase activity
Catalysis of the introduction of a double bond into a sterol molecule. (Gene Ontology, GO_0070704)
Genes: FADS1, SC5D

## atg12 activating enzyme activity
Catalysis of the activation of the small ubiquitin-related modifier APG12, through the formation of an ATP-dependent high-energy thiolester bond. (Gene Ontology, GO_0019778)
Genes: ATG7

## spermine:oxygen oxidoreductase (spermidine-forming) activity
Catalysis of the reaction: H(2)O + O(2) + spermine = 3-aminopropanal + H(2)O(2) + spermidine. (Gene Ontology, GO_0052901)
Genes: PAOX, SMOX

## interleukin-10 receptor activity
Combining with interleukin-10 and transmitting the signal from one side of the membrane to the other to initiate a change in cell activity. (Gene Ontology, GO_0004920)
Genes: IL10RA, IL10RB

## choline:sodium symporter activity
Catalysis of the transfer of a solute or solutes from one side of a membrane to the other according to the reaction: choline(out) + Na+(out) = choline(in) + Na+(in). (Gene Ontology, GO_0005307)
Genes: SLC5A7

## mannose-ethanolamine phosphotransferase activity
Catalysis of the transfer of ethanolamine phosphate to a mannose residue in the GPI lipid precursor. (Gene Ontology, GO_0051377)
Genes: PIGG

## acetate-coa ligase activity
Catalysis of the reaction: ATP + acetate + CoA = AMP + diphosphate + acetyl-CoA. (Gene Ontology, GO_0003987)
Genes: ACSS1, ACSS2, ACSS3

## ammonia ligase activity
Catalysis of the ligation of ammonia (NH3) to another substance via a carbon-nitrogen bond with concomitant breakage of a diphosphate linkage, usually in a nucleoside triphosphate. (Gene Ontology, GO_0016211)
Genes: GLUL, LGSN

## trna (guanine-n1-)-methyltransferase activity
Catalysis of the reaction: S-adenosyl-L-methionine + tRNA = S-adenosyl-L-homocysteine + tRNA containing N1-methylguanine. (Gene Ontology, GO_0009019)
Genes: TRMT5

## protein-n-terminal asparagine amidohydrolase activity
Catalysis of the reaction: protein-L-asparagine + H2O = protein-L-aspartate + NH3. This reaction is the deamidation of an N-terminal asparagine residue in a peptide or protein. (Gene Ontology, GO_0008418)
Genes: NTAN1

## melanin-concentrating hormone receptor activity
Combining with the cyclic peptide hormone melanin-concentrating hormone to initiate a change in cell activity. (Gene Ontology, GO_0030273)
Genes: MCHR1

## n-acetylgalactosamine 4-sulfate 6-o-sulfotransferase activity
Catalysis of the reactions: 3'-phosphoadenylyl sulfate + dermatan = adenosine 3',5'-bisphosphate + dermatan 6'-sulfate and 3'-phosphoadenylyl sulfate + chondroitin = adenosine 3',5'-bisphosphate + chondroitin 6'-sulfate. (Gene Ontology, GO_0050659)
Genes: CHST11, CHST15

## propane-1,3-diamine oxidase activity
Catalysis of the reaction: propane-1,3-diamine + H2O + O2 = 3-aminopropanal + NH3 + hydrogen peroxide + H+. (Gene Ontology, GO_0052600)
Genes: AOC1

